Transcription factor: SIM2 (SIM bHLH transcription factor 2)
Species: Homo sapiens
Database: ChEA3 tissue library, heart
Content: genes co-expressed with the factor in samples of this tissue

Co-expressed genes (300):
DCBLD1, COL1A1, PODNL1, CDKN2B, RP11-295K3.1, PLPP4, AMIGO2, BTBD19, KRT81, ITGA11, UCN2, GALNT10, IFITM10, COL4A2, EDIL3, TES, COL4A1, CACNG8, KRT7, RUNX1, CERCAM, INHBA, TPST1, TMEM130, TRIM62,
RUSC2, PRAG1, GBA1, PLK3, MFAP3L, PLXNA3, ADAM12, ITGB5, NTM, MRC2, FN1, CCN2, PXDN, EVA1A, ZNF804A, ARF4, ACTBL2, ATP10D, TAGLN, GALNT2, MEGF6, TMC3, UCHL1, TMEM268, EXT2,
SPARC, LIMK2, MUC1, SH3BGRL3, MMP14, LOXL2, MICAL2, SPRED3, TMED3, MOV10L1, COL1A2, CDKN2A, ANXA2, IKBIP, GSDME, SPOCD1, CARS1, SCG2, LTBP2, TOR1A, PPP1R18, SHISAL1, LRRC15, FANK1, ADCY7,
PDLIM2, COL8A1, NDST1, KSR1, FZD6, DRP2, IGFBP3, S100A11, IER3, PLOD3, PKD2, PLOD1, DDB2, YIPF5, JHY, KRT87P, GPX8, C11orf24, APMAP, ACTN1, TPBG, FKBP10, SLC12A8, SEMA4F, GGN,
SPOCK1, PRKCA, CNST, SYNC, TNFRSF10D, ALDH1L2, ITGA3, FKBP14, VOPP1, SUSD1, CDH11, SLC39A6, S100A16, MTX1LP, P3H3, SLC2A10, SLC22A23, HSF2BP, GLIS3, SUMF1, CDC42EP1, LRP10, P4HA2, FCHSD1, TSHZ3,
DDAH1, CERKL, P3H4, PLPPR2, TXNDC5, SEPTIN11, HHIPL1, ELF4, CCIN, SH3RF1, PXDC1, KDELR3, SPATA9, FAM114A1, P4HB, GLS, DNASE2, TIGAR, SEC24D, FOXC2, ASAP2, NLRP1, PRAF2, THBS1, GBA1LP,
TRPA1, AHRR, CREB3L1, RAB36, ANKIB1, ACTN4, TNFRSF10B, ANTXR1, VASN, MICAL1, SLC35B3, CAP1, LOXL1, PIEZO1, RECK, EDA2R, SH3PXD2A, AGA, LIMA1, EXT1, ADM2, FAP, TRAM2, SLC39A11, LGALS1,
ITGB1, PANO1, SLC9D1, DNAAF8, IFNWP19, ASPHD1, LRRC8E, APCDD1L, KCTD16, BACE1, CFAP300, APBB2, CDK15, LCTL, LINC00933, SERPINE2, ELOVL1, MYO1D, PHLDA3, RPN2, QSOX1, COL4A4, CDK2AP1, SLC25A43, PRR5L,
PDLIM7, GTF2H1, ANO10, TWF1, ABC13-48559800H2.1, DAP, C5orf46, AC234582.1, ADAM9, RP11-420L9.2, ZFHX4, SUMF2, MAN1B1, ALDH1B1, STX2, LAMP2, GALNT5, MAN2B2, SFXN3, GLIPR1, IFNE, COL5A1, P4HA3, ITGBL1, GGCX,
ARMC9, BGN, LRP12, FAS, PDIA5, TPM4, PDLIM4, SLC35B2, ACVR1, ITGA5, CALHM5, FRMD6, PRSS23, SUGCT, ADAMTS14, TRIM46, PLBD2, ADAM19, DEPDC7, RNF121, CALD1, ERGIC1, DPP4, EMP3, ANXA5,
FTSJ1, NDEL1, TCTN3, DOK1, PAWR, OCRL, IL10RB, MFAP5, TMED9, TOR1B, SEC61A1, TM9SF1, SEL1L3, DAGLB, EPS8L2, COL5A2, TMEM17, LAMP1, CDH6, PGM3, TTC8, SHC3, KRT86, RAB11FIP5, COLGALT1,
MYH9, CTPS1, TMEM181, PCDH10, ULBP2, CDKN1A, TRAF5, RP11-686D22.3, SEMA3C, PSMD4P1, CLSTN1, TM7SF3, MPZL1, GOLGA5, GARS1, TIMP2, TP53I3, NAGLU, C1orf198, ANXA2P1, CD44, DUSP14, CGB8, TMEM214, CTAGE1
